Organism: Mus musculus
Source: TransmiR v3, ChIP-seq

Level 1: binding at a predicted promoter (2):
mmu-mir-101c, mmu-mir-6236

Transcription factor: Smchd1 (SMC hinge domain containing 1)
